Organism: Candida parapsilosis CDC317
Source: Gene Ontology annotations
Aspect: cellular component
Evidence codes: IEA electronic annotation

Genes annotated directly (1):
- LSP1 (lipid-binding protein): located in, IEA

GO term: ascus membrane
A double layer of lipid molecules that surrounds an ascus, a capsule containing the sexual spores in some fungi.
Identifier: GO:0036362
Parent terms: is a membrane
